Organism: Saccharomyces cerevisiae
Source: YeastEnrichr library InterPro Domains 2019
Set type: genes whose proteins contain a domain or belong to a family

Genes (15):
- BET1 (Bet1p)
- PEP12 (SNAP receptor PEP12)
- SEC9 (Sec9p)
- SED5 (t-SNARE syntaxin)
- SFT1 (Sft1p)
- SPO20 (Spo20p)
- SSO1 (syntaxin)
- SSO2 (syntaxin)
- SYN8 (syntaxin)
- TLG1 (Tlg1p)
- TLG2 (t-SNARE syntaxin TLG2)
- UFE1 (Ufe1p)
- VAM3 (SNAP receptor VAM3)
- VAM7 (Vam7p)
- VTI1 (v-SNARE protein VTI1)

Gene set: Target SNARE coiled-coil homology domain
